microRNA set: GO0035815 positive regulation of renal sodium excretion
Species: Homo sapiens
Database: miEAA, miRWalk GO mature

microRNAs (11):
- hsa-miR-1-3p
- hsa-miR-124-3p
- hsa-miR-128-3p
- hsa-miR-130a-3p
- hsa-miR-155-5p
- hsa-miR-199a-5p
- hsa-miR-206
- hsa-miR-26b-5p
- hsa-miR-302a-3p
- hsa-miR-320a-3p
- hsa-miR-375-3p
